EC-GI-10
Homo sapiens, Enrichr library DepMap WG CRISPR Screens Sanger CellLines 2019

Set type: genes whose CRISPR knockout reduces the fitness of a cancer cell line
Resource: https://depmap.org/

Genes (465):
AASS, ACIN1, ACO2, ACTB, ACTR1A, ADAM10, ADAM32, ADAR, ADH5, AGAP6, ALDH9A1, ALG5, AMBRA1, AMY1B, ANAPC15, ANGPTL5, ANLN, AP1G1, APC, ARF1, ARFGEF1, ARHGAP11A, ARID4B, ARMC10, ARPC2,
ASCC3, ASPM, ATL2, ATP5F1B, ATP5F1C, ATP5PF, ATP5PO, B4GALT3, B4GALT7, BAK1, BDP1, BIRC6, BORA, BPTF, BRAT1, BRI3, BTF3, BUD13, C12orf75, C1orf122, C4orf51, C8orf88, CAB39, CAND1, CANT1,
CAPRIN1, CCAR1, CCDC107, CCDC121, CCDC174, CCDC179, CCDC51, CCL7, CCNB1, CCNL1, CCNYL1, CDCA5, CDRT15, CELSR2, CENPH, CENPO, CENPT, CEP192, CEP55, CEP57, CHP1, CLASRP, CMC1, COG3, COMMD3,
COMMD6, COPS3, COQ4, COX19, COX6A1, COX6B1, COXFA4, CSDE1, CSTF1, CSTF2, CTAG1B, CTAGE9, CTDNEP1, CXXC1, DDX11, DDX3X, DDX51, DEFB114, DEFB115, DEFB129, DGCR6, DHX33, DIS3, DMRTC1, DMXL1,
DNAAF10, DPCD, DPPA3, DRD5, EDF1, EEF1G, EGFR, EHMT2, EIF1AY, EIF3H, EIF4E2, EIF4G2, ELOF1, ELP2, ELP5, ERBB2, ERBB3, ERCC6-PGBD3, ERGIC2, ESPN, EXT1, EXT2, EXTL3, FAM168A, FAM91A1,
FAR2, FBXO42, FBXW7, FNBP4, FNDC8, FNTB, FOXM1, FZR1, GAR1, GEN1, GJB3, GLE1, GTF2H2, GTF2IRD2B, GYPE, H2AC12, H2AC18, H2AC19, H2AC20, H2AC25, H2BC17, H3-3B, H3C1, H4C2, HEXIM1,
HGS, HLA-DQB2, HLA-DRB1, HMGB3, HMGCLL1, HNRNPA1L2, HNRNPA2B1, HNRNPM, HPCAL1, HSP90B1, HSPA13, HSPD1, HUS1, HUWE1, ID1, IDH3A, IFTAP, IGLON5, IL18RAP, IL1R1, ING3, INS, INTS12, INTS5, IQCJ-SCHIP1,
ISCA1, KANSL1, KATNB1, KCNJ9, KDM2A, KDM8, KHDRBS3, KIF20A, KPNA4, KRAS, KRTAP4-6, KRTAP4-8, KTI12, LCE2B, LCN15, LIN54, LMLN, LPCAT3, LRPPRC, LRRC1, LRRC37A3, MAD2L1BP, MAEA, MAGED4, MAP1LC3B,
MAPRE1, MARS2, MBTPS1, MBTPS2, MCF2L, MCL1, MCTS1, MDK, MED12, MED26, MED8, MEPE, METAP1, METTL17, MICOS10, MIS18A, MIX23, MKLN1, MLST8, MMGT1, MOS, MPHOSPH8, MRPL17, MRPL35, MRPL38,
MRPL39, MRPL4, MRPL41, MRPL43, MRPL44, MRPL53, MRPL57, MRPS11, MRPS17, MRPS25, MRPS34, MSH2, MT1B, MTFMT, MTIF2, MTPAP, MTRR, MYL12A, MYRF, MYSM1, NAA16, NAA25, NACA, NAIP, NARS2,
NBAS, NCF1, NCKAP5L, NDE1, NDOR1, NDUFA8, NDUFAB1, NDUFB10, NDUFB7, NDUFC2, NDUFS1, NDUFS2, NDUFS8, NECTIN4, NEK2, NEK5, NFE2L3, NFKBIA, NFYB, NIBAN1, NISCH, NKAPD1, NOC4L, NOL11, NOLC1,
NOP53, NOSIP, NOTCH2NLA, NT5DC1, NUMA1, NUP58, NXF1, NXF2, NXT1, OCIAD1, ODF1, ODF2L, OIP5, OSBPL8, OTUB1, OXA1L, PABIR1, PAG1, PARN, PCM1, PCYOX1L, PDCD5, PDSS1, PIK3CA, PIN4,
PLAGL2, PLK2, PNISR, POLR1D, POLR2M, POLRMT, POT1, POTEG, POU5F1, PPAN-P2RY11, PPAT, PPIE, PPP1CA, PPP1R15B, PPP2CA, PPP2R2A, PPP2R3B, PPP2R3C, PPP6R3, PRAMEF22, PRDM10, PRKRIP1, PRP4K, PRPF39, PSMD8,
PSMG1, PTMA, PTP4A1, PYURF, RAD9A, RANBP2, RAP1B, RBBP7, RBM18, RFC1, RGPD2, RILP, RIMBP3B, RMI1, RNF11, RNF168, RPAIN, RPL36AL, RPN2, RPS19BP1, RPUSD4, RRAGA, RSAD1, RSPH9, RTCB,
RTRAF, RUMY4, SART1, SCARF1, SCGB1C1, SCYL1, SFSWAP, SIGLEC11, SKA3, SKAP2, SLC19A2, SLC25A41, SLC25A5, SLC35A1, SLC39A10, SLC9A2, SLX4, SMAD6, SMG7, SNAP23, SNAPIN, SNIP1, SNRPA, SNX6, SPAG5,
SPRR1B, SPRR2G, SRP14, SRP72, SSX5, ST3GAL1, STN1, STX4, STXBP3, STYX, SUCLA2, SUGT1, SUPT4H1, SYVN1, TADA2B, TAFAZZIN, TBC1D10C, TBCC, TBL1XR1, TBP, TCEAL3, TCEAL7, TEFM, TELO2, TEX46,
TFAM, TFB2M, TIMCC, TIMM17A, TIMM23, TIPARP, TLK2, TMEM126B, TMEM184C, TMEM258, TMEM41B, TOE1, TPI1, TRIM37, TRIM48, TRIM64B, TRIP13, TRNAU1AP, TSC22D2, TUBB4B, TUBG2, TVP23C-CDRT4, TYMS, UBA6, UBC,
UBE2H, UBE2N, UQCR10, UQCR11, UQCRC1, UQCRC2, UQCRH, UQCRQ, URM1, USP36, USP8, VARS2, VCX2, VEZF1, VEZT, VHL, VMA21, VPS37A, WAC, WBP1, WDR46, WDR7, WNK1, WWTR1, YARS2,
YEATS4, YIPF5, YPEL5, YY1, ZC3H13, ZFP36L2, ZNF236, ZNF486, ZNF559, ZNF705G, ZNF92, ZNHIT6, ZRANB2, ZRSR2, ZSCAN20
